poison
Homo sapiens, Harmonizome dataset GeneRIF Biological Term Annotations

Set type: biological term
Association: gene-biological term associations from literature-supported statements describing functions of genes
Measurement: association by literature curation

Genes (10):
- CDKN1A (cyclin dependent kinase inhibitor 1A)
- GTSE1 (G2 and S-phase expressed 1)
- MYH7 (myosin heavy chain 7)
- KMT2A (lysine methyltransferase 2A)
- MYBPC3 (myosin binding protein C3)
- CHEK1 (checkpoint kinase 1)
- BCL2L11 (BCL2 like 11)
- TOP2A (DNA topoisomerase II alpha)
- TDP1 (tyrosyl-DNA phosphodiesterase 1)
- HNRNPL (heterogeneous nuclear ribonucleoprotein L)
